severe congenital neutropenia 1
Homo sapiens, Alliance of Genome Resources disease annotations

A severe congenital neutropenia that has material basis in heterozygous mutation in the neutrophil elastase gene on chromosome 19p13.

Identifier: DOID:0080625
Synonyms: SCN1; severe congenital neutropenia, autosomal dominant 1
Parent terms: is a autosomal dominant severe congenital neutropenia
Evidence codes: IAGP association of genotype and phenotype

Associated genes (1):
- ELANE (elastase, neutrophil expressed): implicated, IAGP
